Disease: familial hypertrophic cardiomyopathy
Species: Rattus norvegicus
Database: Rat Genome Database disease ontology annotations
Description: A hypertrophic cardiomyopathy that is characterized by thickening of the heart muscle and has material basis in autosomal dominant inheritance of one or more gene mutations.
Identifier: DOID:0080326
Synonyms: familial asymmetric septal hypertrophy; familial hypertrophic cardiomyopathies; familial ventricular hypertrophy; hereditary ventricular hypertrophies; hereditary ventricular hypertrophy; obstructive asymmetric septal hypertrophy
Parent terms: is a hypertrophic cardiomyopathy; is a genetic disease
Child terms with annotated genes: hypertrophic cardiomyopathy 27 (1); hypertrophic cardiomyopathy 31 (1); hypertrophic cardiomyopathy 29 with polyglucosan bodies (1); atrial hypertrophic cardiomyopathy 30 (1); hypertrophic cardiomyopathy 28 (1); hypertrophic cardiomyopathy 1 (45); hypertrophic cardiomyopathy 2 (6); hypertrophic cardiomyopathy 3 (1); hypertrophic cardiomyopathy 4 (8); hypertrophic cardiomyopathy 6 (1); hypertrophic cardiomyopathy 7 (4); hypertrophic cardiomyopathy 8 (1); hypertrophic cardiomyopathy 9 (3); hypertrophic cardiomyopathy 10 (1); hypertrophic cardiomyopathy 11 (1); hypertrophic cardiomyopathy 12 (2); hypertrophic cardiomyopathy 13 (1); hypertrophic cardiomyopathy 14 (3); hypertrophic cardiomyopathy 15 (1); hypertrophic cardiomyopathy 16 (1); hypertrophic cardiomyopathy 17 (1); hypertrophic cardiomyopathy 18 (1); hypertrophic cardiomyopathy 20 (1); hypertrophic cardiomyopathy 26 (3); hypertrophic cardiomyopathy 25 (3); autosomal dominant nonsyndromic deafness 22 (1); FAMILIAL HYPERTROPHIC CARDIOMYOPATHY 19 (1)
Evidence codes: ISO sequence orthology

Genes annotated directly (54):
- Actc1 (actin, alpha, cardiac muscle 1): ISO from ClinVar PMID:10966831
- Actn2 (actinin alpha 2): ISO from ClinVar PMID:14567970
- Ankrd1 (ankyrin repeat domain 1): ISO from ClinVar PMID:28492532
- Bag3 (BAG cochaperone 3): ISO from ClinVar PMID:25741868
- Calm3 (calmodulin 3): susceptibility, ISO PMID:19429631
- Cryab (crystallin, alpha B): ISO from ClinVar PMID:1560021
- Csrp3 (cysteine and glycine rich protein 3): ISO from ClinVar PMID:12642359; ISO from ClinVar PMID:25741868
- Ctnna3 (catenin alpha 3): ISO from ClinVar PMID:25741868
- Dmd (dystrophin): ISO from ClinVar PMID:25741868
- Dsc2 (desmocollin 2): ISO from ClinVar PMID:17033975; ISO from ClinVar PMID:25741868
- Dsp (desmoplakin): ISO from ClinVar PMID:18632414; ISO from ClinVar PMID:24033266
- Dtna (dystrobrevin, alpha): ISO from ClinVar PMID:28492532
- Emd (emerin): ISO from ClinVar PMID:28492532
- F5 (coagulation factor V): ISO from ClinVar PMID:25741868
- Fbxo32 (F-box protein 32): ISO from ClinVar PMID:25741868
- Fhl1 (four and a half LIM domains 1): ISO from ClinVar PMID:25246303
- Gla (galactosidase, alpha): ISO from ClinVar PMID:10208848
- Ilk (integrin-linked kinase): ISO from ClinVar PMID:17576681
- Jph2 (junctophilin 2): ISO from ClinVar PMID:24033266; ISO from ClinVar PMID:25500949
- Jup (junction plakoglobin): ISO from ClinVar PMID:21859740
- Lama4 (laminin subunit alpha 4): ISO from ClinVar PMID:23861362
- Lamp2 (lysosome associated membrane protein 2): ISO from ClinVar PMID:28492532
- Ldb3 (LIM domain binding 3): ISO from ClinVar PMID:25741868
- Lmna (lamin A/C): ISO from ClinVar PMID:12057196
- Mib1 (MIB E3 ubiquitin protein ligase 1): ISO from ClinVar
- Mybpc3 (myosin binding protein C3): ISO from ClinVar PMID:10521296; ISO from ClinVar PMID:11499718; ISO from CTD PMID:11815426; 11 more
- Myh6 (myosin heavy chain 6): ISO from CTD PMID:11815426; ISO from ClinVar PMID:15998695; ISO PMID:8614836
- Myh7 (myosin heavy chain 7): ISO from ClinVar PMID:10024460; ISO from ClinVar PMID:10328076; ISO from CTD PMID:23896226; 9 more
- Myl2 (myosin light chain 2): ISO from ClinVar PMID:08673105; ISO PMID:11748309; ISO from ClinVar PMID:21310275; 2 more
- Myl3 (myosin light chain 3): ISO from ClinVar PMID:11174330; ISO from ClinVar PMID:27532257
- Myl9 (myosin light chain 9): ISO PMID:16076902
- Myom1 (myomesin 1): ISO from ClinVar PMID:25741868
- Myoz2 (myozenin 2): ISO from ClinVar PMID:25741868
- Mypn (myopalladin): ISO from ClinVar PMID:25741868
- Nebl (nebulette): ISO from ClinVar
- Nexn (nexilin (F actin binding protein)): ISO from ClinVar
- Nf1 (neurofibromin 1): ISO from ClinVar PMID:25741868
- Pkp2 (plakophilin 2): ISO from ClinVar PMID:19955750
- Prdm16 (PR/SET domain 16): ISO from ClinVar PMID:24033266
- Prkag2 (protein kinase AMP-activated non-catalytic subunit gamma 2): ISO from ClinVar PMID:10355918; ISO from ClinVar PMID:25741868
- Raf1 (Raf-1 proto-oncogene, serine/threonine kinase): ISO from ClinVar PMID:17603482
- Rbm20 (RNA binding motif protein 20): ISO from ClinVar PMID:25351510
- Ryr2 (ryanodine receptor 2): ISO from ClinVar PMID:12459180; ISO from ClinVar PMID:19216760; ISO from ClinVar PMID:25041964
- Scn5a (sodium voltage-gated channel alpha subunit 5): ISO from ClinVar PMID:11823453
- Scnn1b (sodium channel epithelial 1 subunit beta): ISO from ClinVar PMID:25741868
- Slc25a4 (solute carrier family 25 member 4): ISO from ClinVar PMID:25741868
- Taf10 (TATA-box binding protein associated factor 10): ISO from ClinVar PMID:11402068; ISO from ClinVar PMID:17576681
- Tcap (titin-cap): ISO from ClinVar PMID:10655062
- Tnni3 (troponin I3, cardiac type): ISO from ClinVar PMID:10098965; ISO from ClinVar PMID:11735257; ISO from CTD PMID:11801593
- Tnnt2 (troponin T2, cardiac type): ISO from ClinVar PMID:10085122; ISO from ClinVar PMID:10525521; ISO from CTD PMID:12600890; 1 more
- Tpm1 (tropomyosin 1): ISO from ClinVar PMID:10400910; ISO PMID:15000344; ISO from CTD PMID:9241277
- Trim63 (tripartite motif containing 63): ISO from ClinVar PMID:25741868
- Ttn (titin): ISO from ClinVar PMID:11846417; ISO from ClinVar PMID:25589632
- Txnrd2 (thioredoxin reductase 2): ISO from ClinVar PMID:28492532

Further genes annotated to more specific terms (29):
Aars2 Alpk3 Braf Cacna1c Calr3 Cav3 Corin Dsg2 Fhod3 Flnc Frzb Gjb3 Hbb-b1 Kcnh2 Klhl24 Lztr1 Mir208b Myh7b Mylk2 Myo6 Ncf1 Obscn Oxtr Pgap3 Pln
Tnnc1 Tsc2 Ttr Vcl
